Organism: Bos taurus
Source: Gene Ontology annotations
Aspect: biological process
Evidence codes: IEA electronic annotation; ISS sequence or structural similarity

Genes annotated directly (2):
- ID2 (inhibitor of DNA binding 2): involved in, ISS; IEA
- SOX17 (SRY-box transcription factor 17): involved in, IEA

GO term: endodermal digestive tract morphogenesis
The process in which the anatomical structures of the endodermal digestive tract are generated and organized. The endodermal digestive tract includes those portions of the digestive tract that are derived from endoderm.
Identifier: GO:0061031
Parent terms: is a digestive tract morphogenesis
